GO term: postsynaptic recycling endosome membrane
Species: Canis lupus familiaris
Database: Gene Ontology annotations
Description: The lipid bilayer surrounding a postsynaptic recycling endosome.
Identifier: GO:0098944
Parent terms: is a postsynaptic endosome membrane; part of postsynaptic recycling endosome
Aspect: cellular component
Evidence codes: IEA electronic annotation

Genes annotated directly (1):
- RAB11FIP3 (RAB11 family interacting protein 3): is active in, IEA
